# Wt1 (WT1 transcription factor) (part 3 of 4)

Organism: Mus musculus
Source: UniBind robust binding sites
Method: ChIP-seq peaks with a well-placed motif match, within 1000 bases of a transcription start site; from most of the collection's experiments

Genes with a site, most supported first, continued:
Sox30, Med7, Rack1, Gm25296, Trim41, Trim7, Irgm1, Zfp62, Cnot6, Rnf130, Maml1, Hnrnph1, Gm12199, Clk4, Msantd5l, Col23a1, N4bp3, D930048N14Rik, Ube2b, Gm12204, Cdkl3, Ppp2ca, ENSMUSG00000093006, Skp1, Gm11188,
ENSMUSG00000049427, Septin8, Irf1, Slc22a5, Slc22a4, P4ha2, Fnip1, Cdc42se2, Tnip1, Anxa6, Gm2a, Fat2, G3bp1, Galnt10, Irgm2, 2810021J22Rik, Rnf187, H2bc27, Mrpl55, 2610507I01Rik, Wnt9a, Snap47, Jmjd4, Cops3, Med9,
Med9os, Pemt, Tom1l2, Flii, Mief2, Mir5100, Natd1, Aldh3a2, Mfap4, Mapk7, Epn2, Sack1g, Akap10, ENSMUSG00000083212, Specc1, Adora2b, Zswim7, Ttc19, Cenpv, Snord49b, Snord49a, 2410006H16Rik, Lrrc75a, Mmgt2, Trim16,
Tvp23b, Pmp22, ENSMUSG00000085532, Gm12289, Shisa6, Tmem220, Adprm, Sco1, Stx8, Cfap52, Myh10, Ndel1, Aurkb, Borcs6, ENSMUSG00000072809, Aloxe3, Alox12b, Wrap53, Trp53, Atp1b2, Sat2, Mpdu1, Mir1934, Tnfsf13os, Tnfsf13,
Zbtb4, Chrnb1, Fgf11, Gps2, Ybx2, Slc2a4, Gabarap, Dvl2, Asgr2, Bacc1, Pelp1, Pld2, ENSMUSG00000072768, Gm12315, Slc25a11, Rnf167, Spag7, Camta2, Kif1c, Inca1, Rabep1, Dhx33, Pitpnm3, Txndc17, 4933427D14Rik,
Gm57849, Med31, 4930563E22Rik, Xaf1, Spns2, Camkk1, 4732414G09Rik, Ncbp3, Mettl16, Tsr1, 1700016P03Rik, Wdr81, Rilp, Slc43a2, Mir3971, Inpp5k, Doc2b, Rflnb, Vps53, Tlcd3a, Glod4, Mrm3, Timm22, Gosr1, Slc6a4,
Coro6, Ankrd13b, Trp53i13, Abhd15, Myo18a, Pipox, Dhrs13, Dhrs13os, Flot2, Fam222b, Traf4, Tlcd1, Mir7653, Rab34, Bltp2, Pigs, Unc119, Poldip2, Vma12, Ift20, Tnfaip1, Tmem97, Nlk, Ccnq, Ksr1,
Wsb1, Nf1, Evi2b, Rab11fip4, Mir193a, Utp6, Atad5, 5730455P16Rik, Psmd11, Cdk5r1, Myo1d, Tmem98, ENSMUSG00000086971, Lig3, Gm11423, Rffl, Nle1, Slfn5, AA465934, Pex12, Ap2b1, Taf15, Heatr6, Dusp14, Tada2a,
Aatf, Mrm1, Dhrs11, 4930502E09Rik, Brip1, Brip1os, Med13, Rnft1, Vmp1, Ptrh2, Dhx40, Smg8, ENSMUSG00000096205, ENSMUSG00000098925, ENSMUSG00000105115, Mtmr4, Supt4a, Srsf1, Gm11508, Gm15892, ENSMUSG00000018378, Trim25, Pctp, Nme2, B230206L02Rik,
Luc7l3, Cacna1g, Epn3, Mycbpap, Rsad1, Acsf2, Mrpl27, Eme1, Samd14, Gm11513, Pdk2, Dlx4, Fam117a, Gm11521, Spop, Nxph3, Igf2bp1, Gm29202, Gm37179, Ube2z, Hoxb9, Hoxb5os, Hoxb2, Snx11, Cbx1,
Prr15l, Mir8103, Tbkbp1, Socs7, Gm11611, Srcin1, ENSMUSG00000085586, ENSMUSG00000093004, Pip4k2b, Mir8102, Snora21, Rpl23, Cdk12, Stard3, 1700003D09Rik, Zpbp2, Ormdl3, Csf3, Thra, Rapgefl1, Wipf2, Krt10, Krt36, Krt15, Krt9,
Eif1, Hap1, Klhl10, Nt5c3b, Acly, Odad4, Cnp, Ghdc, Stat5a, Atp6v0a1, Hsd17b1, Plekhh3, Ezh1, Vps25, Rundc1, Gm27029, Ptges3l, Rnd2, Nbr1, Meox1, 4930417O22Rik, Mpp2, Hdac5, Mir8101, Tmub2,
Rundc3a, Fam171a2, Gjc1, C1ql1, 2410004I01Rik, Dcakd, Plcd3, Acbd4, Hexim2, ENSMUSG00000092371, Spata32, Map3k14, ENSMUSG00000078635, Nsf, Arf2, Crhr1, Sppl2c, Mapt, Gm11659, Cdc27, Myl4, Itgb3, Mettl2, Kcnh6, Strada,
Ddx42, Ccdc47, Snord104, Gm22711, ENSMUSG00000105884, Tex2, Polg2, Smurf2, ENSMUSG00000099125, Kpna2, 1810010H24Rik, Nol11, Psmd12, Helz, ENSMUSG00000059706, ENSMUSG00000087184, ENSMUSG00000082544, Cep112, Rgs9, Abca8b, Abca5, ENSMUSG00000078251, Cog1, Cdc42ep4, 1700092K14Rik,
Rpl38, Ttyh2, Fads6, Kctd2, Atp5pd, Armc7, Jpt1, Nup85, Tmem94, Caskin2, Smim5, Galk1, Unk, Unc13d, Trim47, Fbf1, Acox1, Ten1, Rnf157, Prpsap1, Sphk1, Ube2o, Rhbdf2, Cygb, Prcd,
St6galnac2, Mxra7, Mfsd11, Srsf2, ENSMUSG00000086902, Gm11729, Syngr2, Gm20708, Birc5, Cyth1, Usp36, Cep295nl, Cant1, C1qtnf1, Sgsh, Slc26a11, Mir1932, Tepsin, Ndufaf8, Slc38a10, ENSMUSG00000085636, Bahcc1, 0610009L18Rik, Actg1, Hgs,
Arl16, Slc25a10, ENSMUSG00000086929, Gcgr, ENSMUSG00000084983, Alyref, Anapc11, Pcyt2, Gps1, Rfng, Dus1l, Slc16a3, Ogfod3, Hexd, Foxk2, Rab40b, Zfp750, Qtgal, Ptchd3, Gm15643, Asxl2, 1110002L01Rik, Pomc, Cenpo, Ptrhd1,
Ncoa1, Itsn2, Gm3625, Pfn4, Fam228b, Mfsd2b, Ubxn2a, Ttc32, 1700022H16Rik, Rdh14, ENSMUSG00000103287, Rad51ap2, Gm48209, Ddx1, Nbas, Lratd1, Gm48558, Lpin1, Ntsr2, Greb1, Gm48227, E2f6, Pdia6, Gm49326, Gm48667,
Asap2, Cpsf3, ENSMUSG00000062352, Adam17, Gm49586, Ywhaq, Gm4419, Gm19196, Gm47385, Taf1b, Grhl1, Klf11, Cys1, Mboat2, 2900060N12Rik, Kidins220, ENSMUSG00000113774, Rnf144a, Mir6538, Sntg2, Ccdc71l, Nampt, Ferd3l, ENSMUSG00000114082, Twist1,
Ahr, Gm48236, Lrrc72, Meox2, Arl4a, Arl4aos, Dock4, Zfp277, Pnpla8, Gm47096, Gm33680, Prkd1, Hectd1, ENSMUSG00000064663, ENSMUSG00000064489, Egln3, Snx6, Cfl2, ENSMUSG00000113209, Psma6, Nfkbia, Foxa1, Fbxo33, Gm527, Fkbp3,
Fancm, Gm47870, Mdga2, ENSMUSG00000084660, Mgat2, Rpl36al, Klhdc1, Klhdc2, Sos2, L2hgdh, Dmac2l, Atl1, Map4k5, Sav1, ENSMUSG00000113302, ENSMUSG00000088686, Psma3, Timm9, 2700049A03Rik, ENSMUSG00000113878, Dact1, Lrrc9, Pcnx4, Six1, Mnat1,
Ppp2r5e, Syne2, Esr2, Zbtb25, Plekhg3, Mir5135, Sptb, Atp6v1d, Eif2s1, Plek2, Plekhh1, 9430078K24Rik, Zfp36l1, ENSMUSG00000097729, Gm47767, Gm47766, Gm30025, Dcaf5, Erh, Slc39a9, ENSMUSG00000044062, Plekhd1, Gm26796, Srsf5, ENSMUSG00000112880,
Mir3067, S2bpcox16, Synj2bp, Gm17191, ENSMUSG00000091947, Med6, Pcnx1, ENSMUSG00000102249, Dcaf4, Numb, Riox1, Gm26571, Acot2, Dnal1, Pnma1, Zfp410, Gm47484, Syndig1l, Isca2, Npc2, Ylpm1, Gm46369, Nek9, Flvcr2, 4732487G21Rik,
Vash1, Angel1, Cipc, Tmem63c, Gstz1, Pomt2, Tmed8, Samd15, Sptlc2, Nrxn3, Galc, Gm47439, Zc3h14, Gm48062, Eml5, Gm47116, Gm20682, Foxn3, 1700064M15Rik, Gm10433, Gm48296, Ccdc88c, Cpsf2, Ndufb1, Slc24a4,
Golga5, Gm37019, Itpk1, Gm20604, Prima1, Ddx24, Serpina11, Serpina3a, Gsc, ENSMUSG00000114826, Dicer1, Clmn, Tunar, Vrk1, Gm16084, Ccnk, Setd3, Evl, Gm16596, Yy1, Gm34220, ENSMUSG00000112981, Wars1, Wdr25, Gm47980,
Dlk1, Ppp2r5c, Hsp90aa1, Zfp839, Tecpr2, Cinp, Traf3, Exoc3l4, Tnfaip2, Mark3, 2810029C07Rik, Gm15996, 5033406O09Rik, Mir3073a, Mir3073b, Adss1, Akt1, Zbtb42, Cep170b, Cdca4, Jag2, Nudt14, Btbd6, Tex22, Mta1,
Crip1, Tedc1, Zfp386, Gm48079, Ncapg2, D430020J02Rik, Rapgef5, Pitrm1, Gtpbp4, Dip2c, Zmynd11, Lgals8, Ero1b, Nid1, B230303A05Rik, Mplkip, Sugct, Gm48778, Stard3nl, Gm42683, Elmo1, Trim27, Zscan12, Zfp184, Gm11280,
H4c9, Zfp322a, H4c8, Gm11335, H4c6, Hfe, ENSMUSG00000085603, Ripor2, ENSMUSG00000113216, Sox4, Uqcrfs1, Dusp22, A530084C06Rik, Gmds, ENSMUSG00000113965, Nqo2, Tubb2a, Psmg4, Slc22a23, Eci2, Rpp40, Gm48746, Snrnp48, Bloc1s5, Gm47400,
Eef1e1, Slc35b3, ENSMUSG00000096932, Gm47061, Tmem170b, ENSMUSG00000100071, Tbc1d7, Nol7, Ranbp9, ENSMUSG00000112983, Mcur1, Cd83, Gm27007, Gm47805, Dtnbp1, Mylip, Gmpr, Stmnd1, Gm47523, Fam8a1, Nhlrc1, Tpmt, Kdm1b, A330033J07Rik, Ptpdc1,
Phf2, ENSMUSG00000086889, Fam120a, Wnk2, Card19, Cenpp, Nol8, Fbxw17, Auh, Ror2, Sfxn1, Simc1, Faf2, Tspan17, Unc5a, Fgfr4, Mxd3, Pfn3, Prr7, Fam193b, Tmed9, Caml, Ddx46, B230219D22Rik, Pitx1,
Fbxl21, Smad5, ENSMUSG00000098614, ENSMUSG00000098732, Ntrk2, Naa35, ENSMUSG00000113637, Gm47585, Fancc, Slc35d2, Prxl2c, Ctsl, Ptdss1, Mterf3, Zfp712, ENSMUSG00000114516, Zfp708, Zfp87, Gm26965, Fastkd3, Mtrr, Tent4a, Ice1, Adamts16, Lpcat1,
Tppp, Gm15912, Cep72, Slc9a3, ENSMUSG00000112964, Erap1, Rfesd, ENSMUSG00000089827, Cetn3, ENSMUSG00000097793, Tmem161b, A230107N01Rik, Ccnh, Rasa1, ENSMUSG00000089940, Vcan, Rps23, Acot12, 4833422C13Rik, Zfyve16, Serinc5, Mtx3, Tent2, Jmy, Gm47210,
Scamp1, Tbca, Wdr41, Pde8b, Poc5, Gm48133, Hmgcr, Gcnt4, Ankra2, Utp15, Btf3, Gm9828, Gm48050, Fcho2, Tnpo1, Zfp366, Smn1, Gtf2h2, Rad17, ENSMUSG00000052293, ENSMUSG00000078941, Gm29502, Pik3r1, ENSMUSG00000091906, Gm17160,
Mast4, Nln, Sgtb, Trappc13, Trim23, Shld3, ENSMUSG00000042590, Dimt1, Kif2a, 3830408C21Rik, Smim15, Elovl7, ENSMUSG00000109853, Gm48534, Gm15287, ENSMUSG00000085204, Gm15326, Slc38a9, Plpp1, Arl15, Pelo, Itga1, Gm49395, Emb, Gm17509,
Paip1, Tmem267, 3110070M22Rik, Zbtb35, Flnb, Abhd6, Rpp14, ENSMUSG00000089785, Thoc7, Nek10, Top2b, Rarb, Gm48162, Thrb, Rpl15, Nkiras1, Ube2e2, Gm48283, Dnajc9, Usp54, ENSMUSG00000099966, Chchd1, ENSMUSG00000097577, Zswim8, Ndst2,
Camk2g, Gm30108, Ap3m1, Adk, Samd8, Gm47920, Ppif, 4933413J09Rik, Pde12, ENSMUSG00000096052, Mir7672, Appl1, Il17rd, Gm49616, Tasor, Erc2, Wnt5a, ENSMUSG00000097002, Cacna2d3, Cacna1d, Dcp1a, Tkt, Prkcd, Mustn1, Nek4,
Nt5dc2, Nisch, Bap1, Phf7, Sh3bp5, Eaf1, Mettl6, ENSMUSG00000088487, Ncoa4, Ercc6, Vstm4, Arhgap22, Mapk8, Gm30556, Glud1, Shld2, Grid1, Ccser2, Cdhr1, Tspan14, Dydc1, Gm49081, Ero1a, Psmc6, Styx,
Ddhd1, Mir5131, Rubie, 4933425B07Rik, Gm49319, Cdkn3, Cnih1, Gm48933, Atg14, Ktn1, Gm49310, Tmem260, Otx2os1, Rpl19-ps3, Naa30, Tep1, Gm26782, Osgep, Apex1, Rnase9, Mettl17, Gm49086, Tox4, Rab2b, Gm30214,
Traj4, Traj3, Traj2, Dad1, Abhd4, Oxa1l, Mrpl52, Rem2, Prmt5, Haus4, 1700123O20Rik, Slc7a8, Homez, Ppp1r3e, Pabpn1, ENSMUSG00000100162, Carmil3, Pck2, Psme1, Rnf31, Psme2, Irf9, Ipo4, Tm9sf1, Gm49747,
Rabggta, Ripk3, Nfatc4, Gjb2, Il17d, Micu2, ENSMUSG00000097303, Gm33321, Cab39l, Setdb2, Shisa2, Nup58, Mtmr6, Amer2, Tnfrsf19, ENSMUSG00000115627, Ebpl, Spryd7, Wdfy2, Mir8098, Ctsb, Neil2, Xkr6, ENSMUSG00000087652, Sox7,
Fbxo16, Elp3, Esco2, Ephx2, Trim35, 1700001G11Rik, Ppp2r2a, ENSMUSG00000114697, Ebf2, ENSMUSG00000114621, Chmp7, Bin3, Sorbs3, Gm49417, Piwil2, ENSMUSG00000077577, Hr, Nudt18, Fhip2b, Dmtn, Fndc3a, Itm2b, Sucla2, Slc25a30, Ccdc122,
Lacc1, Tnfsf11, Gm26251, Naa16, Kbtbd7, Sugt1, Tdrd3, Gm49218, Klf12, Commd6, Lmo7, ENSMUSG00000053821, Gm34643, Gm17066, Rbm26, Ndfip2, ENSMUSG00000092664, Tgds, Cldn10, Dnajc3, Uggt2, Gm16835, Hs6st3, ENSMUSG00000097903, Ipo5,
Farp1, Ubac2, ENSMUSG00000102112, Clybl, Zic5, Pcca, Ptger4, Osmr, Nup155, Slc1a3, Ranbp3l, Amacr, Npr3, Gm5144, Sub1, ENSMUSG00000115441, Golph3, 1810049J17Rik, Cdh18, Retreg1, Mir7212, Fbxl7, Otulin, Ankrd33b, Gm49300,
Ropn1l, Gm49208, Cmbl, Sema5a, Snhg18, Cpq, Mtdh, Matn2, Stk3, Osr2, Pabpc1, Rrm2b, ENSMUSG00000115249, Slc25a32, Dcaf13, Eif3e, Sybu, Eif3h, Utp23, Rad21, Ext1, ENSMUSG00000072584, Taf2, Has2, Has2os,
Tbc1d31, 9130401M01Rik, Zhx1, Gm29394, Atad2, Ntaq1, Anxa13, Fam91a1, Tmem65, Mtss1, Gm37947, Cyrib, Efr3a, Phf20l1, Sla, ENSMUSG00000116289, Ptk2, Gm49066, Dennd3, ENSMUSG00000099958, Ptp4a3, Arc, 4933427E11Rik, Jrk, Them6,
Lynx1, Ly6e, Zfp41, ENSMUSG00000099034, Rhpn1, Mafa, Gsdmd, Eef1d, Tigd5, Pycr3, Zfp707, ENSMUSG00000116120, Sack1h, Iqank1, Scrib, Puf60, Grina, Oplah, Sharpin, Maf1, Hgh1, Hsf1, Bop1, Dgat1, Scrt1,
Fbxl6, Slc52a2, Adck5, Kifc2, Slc33a2, Lrrc14, Recql4, Zfp7, Gm49527, Zfp647, Myh9, Txn2, Eif3d, Kctd17, C1qtnf6, ENSMUSG00000068226, Gm36738, ENSMUSG00000097085, Gga1, ENSMUSG00000084864, Pdxp, Triobp, Mir6956, Eif3l, Maff,
Kcnj4, Dnal4, Nptxr, Cbx7, Rpl3, ENSMUSG00000105167, Syngr1, Tab1, Mgat3, Atf4, Rps19bp1, Sack1f, Sgsm3, Slc25a17, Xpnpep3, St13, ENSMUSG00000103520, Rangap1, Zc3h7b, Gm17597, Polr3h, Pmm1, Xrcc6, Desi1, Snu13,
Gm49502, Cenpm, Smdt1, Naga, Tcf20, Mir3080, Poldip3, Rnu12, A4galt, Arfgap3, ENSMUSG00000075511, Scube1, Pnpla3, Mir6392, Parvb, Nup50, 5031439G07Rik, Siral2, Atxn10, Wnt7b, AU022754, Lncppara, Cdpf1, Ttc38, Gtse1,
Trmu, Gm49548, Gramd4, Cerk, ENSMUSG00000086424, Tbc1d22a, Brd1, Zbed4, Trabd, 1810021B22Rik, Selenoo, Tubgcp6, Mapk11, Dennd6b, Ppp6r2, Sbf1, Ncaph2, Lmf2, Chkb, ENSMUSG00000079242, Gm44502, Shank3, Rabl2, Alg10, Mir7648,
Cpne8, Kif21a, Slc2a13, Gxylt1, Zcrb1, Pphln1, Prickle1, Tmem117, Nell2, Gm49169, ENSMUSG00000097643, Gm38144, Pced1b, Amigo2, Slc48a1, Vdr, Asb8, Kansl2, Ddx23, Ddn, Kmt2d, Gm49437, ENSMUSG00000116506, Rhebl1, Lmbr1l,
Tuba1a, Gm49450, Tuba1c, Troap, Gm34284, C1ql4, Spats2, Tmbim6, Bcdin3d, Aqp5, Asic1, Smarcd1, Lima1, Gm49494, Dip2b, Slc11a2, Gm5475, Letmd1, ENSMUSG00000097827, Csrnp2, Tfcp2, Pou6f1, Gm49492, Dazap2, ENSMUSG00000097093,
Fignl2, Tamalin, A330009N23Rik, Gm49499, Krt7, Gm671, Krt75, Eif4b, Tns2, Zfp740, Slc61a1, Pfdn5, Sp7, Map3k12, Tarbp2, ENSMUSG00000052414, Atf7, Atp5mc2, Mir688, Hoxc11, Hoxc10, Hoxc8, Hoxc5, Mir615, Hoxc4,
D930007P13Rik, Cbx5, Zfp385a, Itga5, Ppp1r1a, Zfp174, Naa60, Gm20695, Trap1, Tfap4, Pam16, Hmox2, Mgrn1, Anks3, Dnaaf8, Glyr1, Ubn1, ENSMUSG00000087168, Eef2kmt, Gm1600, Nubp1, Clec16a, Rmi2, Snn, Rsl1d1,
2610020C07Rik, Bfar, Pphln1-ps1, Ntan1, ENSMUSG00000099314, Mpv17l, Pdxdc1, Bmerb1, Ifitm7, Marf1, Mir484, Nde1, Myh11, Prkdc, Mcm4, Dnm1l, Fgd4, Ypel1, Tmem191, Aifm3, Thap7, Gm49785, Ccdc74a, Klhl22, Scarf2,
Dgcr2, Gm20518, Slc25a1, Septin5, Gm49601, Cldn5, 2510002D24Rik, Gm28539, Hira, Mrpl40, Parl, Abcf3, Gm15760, Alg3, Eef1akmt4, Eef1ece2, Psmd2, Eif4g1, Polr2h, Chrd, 2510009E07Rik, Map3k13, 1300002E11Rik, Tmem41a, Senp2,
Gm15651, Dgkg, Fetub, Masp1, Rtp4, Gm45338, Bcl6, Gm37419, P3h2, Il1rap, Ccdc50, Fgf12, Mb21d2, 9030404E10Rik, Atp13a3, ENSMUSG00000116570, ENSMUSG00000095791, Gm49757, Gm49756, Xxylt1, Acap2, Ppp1r2, Dlg1, Senp5, Pak2,
Gm15729, Rnf168, Ubxn7, Lrch3, Iqcg, Rpl35a, Lmln, Snx4, Ccdc14, Hacd2, ENSMUSG00000116840, Adcy5, Slc49a4, Hspbap1, Eaf2, Golgb1, Gm49599, Stxbp5l, Rabl3, Gtf2e1, ENSMUSG00000084602, ENSMUSG00000097576, Timmdc1, B4galt4, Igsf11,
Zbtb20, Zdhhc23, Gramd1c, Naa50, Atp6v1a, Abhd10, ENSMUSG00000022639, Gm29686, Cep97, Zbtb11, ENSMUSG00000102101, Pcnp, Trmt10c, Senp7, Nit2, ENSMUSG00000097876, Tbc1d23, Filip1l, Col8a1, Gm37458, St3gal6, Cldnd1, Riox2, Arl6, 4930547E14Rik,
Pros1, Epha3, Zfp654, Cggbp1, Cadm2, Robo1, Gm22163, Rbm11, Hspa13, Cxadr, Mrpl39, Gabpa, Atp5pf, ENSMUSG00000098604, Adamts1, Gm32624, Hemk2, Ltn1, Gm49704, Sod1, Scaf4, Hunk, Urb1, A930006K02Rik, Gm49626,
Gm49625, Ifngr2, Gart, Mrps6, Slc5a3, Gm49711, Smim11, Rcan1, ENSMUSG00000116964, Cbr3, Chaf1b, Hlcs, Ripply3, Vps26c, Psmg1, Sh3bgr, Mx2, C2cd2, Tiam2, Tfb1m, 1700102H20Rik, Gm41517, Zdhhc14, Snx9, Serac1,
Gtf2h5, Ezr, Rsph3b, Gm49719, ENSMUSG00000023809, Qki, Igf2r, ENSMUSG00000089525, Wtap, ENSMUSG00000095184, Dact2, Gm34510, Wdr27, 1600012H06Rik, ENSMUSG00000092577, Phf10, Chd1, Riok2, Gm53028, Lnpep, Ppp2r1a, Gm49761, Zfp160, Zfp52, 9330136K24Rik,
Zfp229, Zfp820, Zfp946, Zfp945, Zfp213, Zfp13, Bicdl2, Gm53023, Mir5125, Elob, Gm50071, Tbc1d24, ENSMUSG00000085185, Ntn3, Abca3, Abca17, Rnps1, D330041H03Rik, Eci1, Bricd5, Tsc2, Nthl1, Tbl3, Rps2, Snora64,
Snora78, ENSMUSG00000090101, Hs3st6, Meiob, Tmem204, Tsr3, Gnptg, Ube2i, ENSMUSG00000117437, ENSMUSG00000117577, Sox8, Cerox1, Lmf1, Stub1, Mcrip2, Rab40c, Prr35, D630044L22Rik, Decr2, Nme4, Arhgdig, Fam234a, Neurl1b, Dusp1, Ergic1,
Cuta, Mir3083, Uqcc2, Smim29, ENSMUSG00000116884, Nudt3, Gm49741, ENSMUSG00000087387, Gm49804, Bltp3a, Gm49801, Tcp11, Gm50238, Gm49897, Zfp523, ENSMUSG00000117171, Fance, Fkbp5, Srpk1, Kctd20, ENSMUSG00000117080, ENSMUSG00000117007, BC004004, Cmtr1, Btbd9,
Gm50240, Gm50244, Glp1r, Slc37a1, ENSMUSG00000118295, Wdr4, Gm50103, Gm38099, Pknox1, ENSMUSG00000093323, Cbs, Sik1, Brd4, Gm26549, Akap8, Akap8l, Wiz, ENSMUSG00000084600, Zfp871, ENSMUSG00000091968, Zfp799, Zfp414, Marchf2, Rab11b, ENSMUSG00000090952,
Angptl4, Kank3, Tapbp, Gm19412, Rgl2, Rps18, Vps52, Ring1, Mir219a-1, Gm26940, Mir219c, Hsd17b8, Slc39a7, Rxrb, Gm20427, Col11a2, Tsbp1, ENSMUSG00000082103, Agpat1, Tnxb, Dxo, Whr1, Ehmt2, Lsm2, ENSMUSG00000073415,
Msh5, Clic1, Ddah2, Ly6g6c, Ly6g6e, Abhd16a, Atp6v1g2, Nfkbil1, Ddx39b, H2-Q4, ENSMUSG00000079505, Cdsn, Vars2, Ier3, Flot1, Tubb5, Mdc1, Nrm, 2310061I04Rik, Gm16279, Mrps18b, Ppp1r10, Abcf1, Rpp21, Trim39,
Trim26, ENSMUSG00000118642, Ptchd4, Tnfrsf21, ENSMUSG00000117011, Enpp4, Clic5, Supt3, Nfkbie, Gtpbp2, Polh, Xpo5, Polr1c, Yipf3, Lrrc73, Dlk2, Abcc10, Cul9, Klc4, Mrpl2, Mea1, Klhdc3, Pex6, Cnpy3, Pex39,
Ubr2, Trerf1, Taf8, Gm20517, Bysl, Med20, Usp49, Tomm6os, Tspo2, Dazl, Plcl2, Kat2b, Stap2, Sh3gl1, Ubxn6, Hdgfl2, Sema6b, Ticam1, Uhrf1, Kdm4b, Ptprs, Safb2, Lonp1, Ndufa11, Vmac,
Nrtn, Dus3l, Rfx2, Clpp, Alkbh7, Crb3, Slc25a23, Tnfsf9, Gm11110, Trip10, Efna5, Fbxl17, Pja2, Gm17133, Vapa, Txndc2, Ppp4r1, Twsg1, Ndufv2, Rab12, Arhgap28, Zbtb14, ENSMUSG00000117069, ENSMUSG00000073374, Akain1,
ENSMUSG00000096988, Dlgap1, Gm9320, Myl12b, Lpin2, Smchd1, Spdya, Spdyaos, Ypel5, Lbh, E330032C10Rik, Ehd3, Slc30a6, Yipf4, Fam98a, Heatr5b, Gpatch11, Eif2ak2, Prkd3, Qpct, Cdc42ep3, Gm17315, Rmdn2, ENSMUSG00000071040, Rpl21-ps7,
Cox7a2l, Mta3, Plekhh2, Srbd1, Mcfd2, Gm15978, ENSMUSG00000117361, Epcam, 4933400B14Rik, Cul2, Bambi, Jcad, ENSMUSG00000063087, Epc1, Rab18, Gm18763, Ccny, Colec12, Gm50079, Esco1, Gata6, Rbbp8, Gm50069, Lama3, Osbpl1a,
Gm49970, 4933424G05Rik, Asxl3, Mapre2, ENSMUSG00000086287, Zfp397, Tpgs2, AW554918, Celf4, Sap130, Polr2d, Gm26533, Lims2, Iws1, Bin1, ENSMUSG00000097413, Stard4, Epb41l4aos, Gm23639, Gm50265, Reep5, Brd8, Kif20a, Cdc23, Fam53c,
Kdm3b, Etf1, Sil1, Gm50149, Prob1, Ube2d2a, Gm50399, Psd2, Cystm1, Ankhd1, Slc35a4, Apbb3, Tmco6, Ndufa2, Ik, Hdac3, Rell2, Fchsd1, Arap3, Pcdh1, Rnf14, Gm23205, Ndfip1, Spry4, ENSMUSG00000118257,
Fgf1, Arhgap26, Gm15334, Yipf5, Prelid2, Rbm27, Gm4013, Trim36, ENSMUSG00000103616, Ap3s1, Atg12, Commd10, ENSMUSG00000117588, Dtwd2, Gm16283, Lox, Gm50457, Snx2, Ppic, Prdm6, Gm19466, Gm33732, Gramd2b, Phax, Aldh7a1,
Lmnb1, C330018D20Rik, Megf10, Ctxn3, Isoc1, Adamts19, Dctn4, Ndst1, Hmgxb3, ENSMUSG00000097324, Grpel2, 1500015A07Rik, Adrb2, Gm9949, Napg, Zfp532, ENSMUSG00000117992, Lman1, Gm50142, Chmp1b, Gm50169, Impa2, Afg3l2, Prelid3a, Spire1,
Seh1l, Gm26910, 4930503L19Rik, Stard6, Mbd2, Elac1, Mapk4, Gm9925, Mbd1, Myo5b, 9030625G05Rik, Ier3ip1, ENSMUSG00000117732, Pias2, Atp5f1a, Haus1, Epg5, Pard6g, Adnp2, Naa12, Txnl4a, Slc66a2, Kcng2, D330025C20Rik, ENSMUSG00000117888,
Gm30889, 4930592I03Rik, Tshz1, Zfp407, Cyb5a, ENSMUSG00000089744, Socs6, Tmx3, Ppp6r3, Lrp5, Kmt5b, Tcirg1, Aldh3b1, Acy3, Pitpnm1, Tmem134, Aip, Gm50230, Ssh3, Ankrd13d, Rhod, A930001C03Rik, Pcx, Rbm14, Gm21992,
Ctsf, Actn3, Zdhhc24, Dpp3, Peli3, Mrpl11, B4gat1, Gm50388, Tmem151a, Cnih2, Pacs1, Sart1, ENSMUSG00000117959, Drap1, AI837181, Fosl1, Ccdc85b, Efemp2, Cfl1, Snx32, Kat5, Rela, Znrd2, Gm50387, Scyl1,
Malat1, Dpf2, Gm42067, Pola2, Vps51, Arl2, Ppp2r5b, Ehd1, Gm14963, Men1, ENSMUSG00000052188, Esrra, Gpr137, Bad, Fkbp2, Vegfb, Dnajc4, Stip1, Macrod1, Otub1, Cox8a, Naa40, Mark2, Spindoc, ENSMUSG00000099923,
Rtn3, Atl3, Lgals12, Slc3a2, Stx5a, Tex54, Nxf1, Tmem179b, Polr2g, Bscl2, Snora57, 1810009A15Rik, Mir5136, Gm49416, Eef1g, Scgb1a1, Fth1, ENSMUSG00000117700, Syt7, Lrrc10b, Sdhaf2, Cpsf7, Tmem216, Tkfc, Vps37c,
Stx3, Osbp, Dtx4, Fam111a, ENSMUSG00000086213, Zfp91, Lpxn, Gm44505, Tle4, Psat1, Prune2, Rfk, Ostf1, Nmrk1, Gda, 1110059E24Rik, Abhd17b, Mamdc2, Apba1, Zng1, Dock8, Dmrt2, 2610016A17Rik, Gm20616, D930032P07Rik,
Cdc37l1, Rcl1, Insl6, Ric1, Ermp1, Ranbp6, Dkk1, Cstf2t, Prkg1, Asah2, Sgms1os1, Papss2, Pten, Stambpl1, Fas, Ifit2, Slc16a12, Kif20b, Btaf1, A330032B11Rik, Marchf5, Cpeb3, Hhex, Gm38345, Cyp26a1,
Cep55, ENSMUSG00000069554, Ffar4, Plce1, Noc3l, Tbc1d12, Pdlim1, Sorbs1, Aldh18a1, Gm27042, Zfp518a, Mir8092, Tm9sf3, Arhgap19, Frat2, Pgam1, Mms19, Ubtd1, Avpi1, Marveld1, Zfyve27, Crtac1, Hps1, Gm16244, Cwf19l1,
Mir5114, Scd1, Sec31b, 1700039E22Rik, Mrpl43, Twnk, Poll, Dpcd, Fbxw4, Armh3, 4930505N22Rik, Pprc1, Fbxl15, Taf5, Gm50339, Stn1, Xpnpep1, ENSMUSG00000118369, Smndc1, ENSMUSG00000117768, Dusp5, Pdcd4, Acsl5, Zdhhc6, Vti1a,
Tcf7l2, Gm31912, Ccdc186, Hspa12a, Eno4, Vax1, Rab11fip2, ENSMUSG00000091378, Cacul1, ENSMUSG00000092655, Sfxn4, Nmt2, Suv39h2, Fam107b, ENSMUSG00000086018, Bend7, Sephs1, Phyh, Optn, Nudt5, Cdc123, Gata3, Ankrd16, Fbh1, ENSMUSG00000103542,
Mindy3, Vim, Hacd1, Nebl, 4930426L09Rik, Pip4k2a, 4930447M23Rik, Msrb2, 4921504E06Rik, Otud1, Etl4, Gm13376, Acbd5, Spopl, Il1rn, Pax8, Ehmt1, Zmynd19, Nsmf, ENSMUSG00000092845, Nrarp, Tor4a, Nelfb, Tubb4b, Ndor1,
Tmem203, Man1b1, Uap1l1, Abca2, Paxx, Traf2, Phpt1, Rabl6, Tmem141, Camsap1, Gpsm1, Pmpca, Entr1, Inpp5e, Egfl7, Surf4, Stkld1, Rexo4, Cacfd1, AA645442, Brd3, Wdr5, Mrps2, Ralgds, Ak8,
Spaca9, Ntng2, 6530402F18Rik, Gm13401, Rapgef1, Cercam, ENSMUSG00000039798, Sptan1, Zer1, Nup188, Dolk, Sh3glb2, Dolpp1, Crat, ENSMUSG00000085491, Ntmt1, Prrx2, Tor1b, Gpr107, D330023K18Rik, Ass1, Fubp3, Abl1, Gm13427, LOC139307843,
Qrfp, Dnm1, Ciz1, Bbln, Eeig1, St6galnac4, Ak1, Fpgs, 6330409D20Rik, Tor2a, Stxbp1, ENSMUSG00000085397, Lrsam1, Rpl12, Angptl2, Ralgps1, Zbtb34, Zbtb43, Gapvd1, Phf19, Gm13448, ENSMUSG00000083533, Stom, Ggta1, Gm13446,
Mrrf, Rbm18, ENSMUSG00000081496, Pdcl, Zbtb26, Zbtb6, Strbp, Nr5a1, Rpl35, Scai, Zeb2, Zeb2os, ENSMUSG00000098367, ENSMUSG00000099117, Acvr2a, Arl5a, A430018G15Rik, Fmnl2, Nr4a2, Tanc1, Psmd14, Ttc21b, Fastkd1, Klhl23, Ubr3,
Myo3b, Dcaf17, Mettl8, Metap1d, Itga6, Rapgef4, Ola1, Gpr155, ENSMUSG00000087176, Chrna1os, Atp5mc3, ENSMUSG00000052371, Hoxd1, ENSMUSG00000082152, Agps, Plekha3, Sestd1, Frzb, Zfp804a, Fam171b, Ctnnd1, Zdhhc5, Clp1, ENSMUSG00000097187, Ube2l6,
Rtn4rl2, Ssrp1, P2rx3, Cnot12, Mtch2, Ptpmt1, ENSMUSG00000091037, Nr1h3, Acp2, ENSMUSG00000086206, Ddb2, Pacsin3, Lrp4, Ckap5, Zfp408, Creb3l1, Large2, Tspan18, Alx4, Api5, Traf6, Cd44, Abtb2, Lmo2, Cd59b,
Cd59a, Cstf3, Prrg4, Eif3m, Elp4, Immp1l, Arl14ep, Mettl15, Ccdc34, Slc12a6, ENSMUSG00000096764, Fmn1, Arhgap11a, G630016G05Rik, ENSMUSG00000086328, Spred1, Rasgrp1, Bmf, Ccdc9b, Ivd, Chst14, Gchfr, Rtf1, Gm25857, Ltk,
Rpap1, Tyro3, Mga, Mapkbp1, Gm28042, ENSMUSG00000087458, Jmjd7, Haus2, Lrrc57, Stard9, AV039307, Ttbk2, Tmem62, ENSMUSG00000105465, Ccndbp1, Tgm5, Trp53bp1, Map1a, Gm14978, Gm22953, Frmd5, Eif3j1, ENSMUSG00000104603, B2m, Sord,
Slc30a4, Bloc1s6, Bloc1s6os, Fbn1, Shc4, Eid1, Cops2, Dtwd1, Fam227b, Usp8, Itpripl1, Ciao1, Tmem127, Adra2b, Mtln, Mertk, Tmem87b, Fbln7, Zc3h8, Zc3h6, Gm10762, Ttl, ENSMUSG00000087151, Ckap2l, Gm14023,
Snrpb, Nop56, Snord110, Idh3b, Cpxm1, Mrps26, 4930473A02Rik, Lzts3, Slc4a11, Dnaaf9, Spef1, Cdc25b, Mavs, Pank2, Adra1d, Gm39938, Slc23a2, Gm14051, Cds2, Mcm8, Trmt6, Bmp2, Tmx4, Lamp5, Pak5,
Mkks, Slx4ip, Gm56450, Btbd3, Ndufaf5, Esf1, Macrod2, Flrt3, Kif16b, Kif16bos, Dstn, Kat14, Pet117, ENSMUSG00000092758, Naa20, Crnkl1, Cfap61, Kiz, Foxa2, Gzf1, Cst3, Abhd12, Snph, Srxn1, Tcf15,
Rbck1, Rem1, H13, Bcl2l1, Ttll9, Xkr7, Hck, Tm9sf4, Tspyl3, Pofut1, Plagl2, ENSMUSG00000079001, Dnmt3b, ENSMUSG00000079000, Mapre1, Bpifb5, Cdk5rap1, Snta1, Cbfa2t2, 1700003F12Rik, Necab3, Zfp341, ENSMUSG00000097602, ENSMUSG00000085483, Rpl5-ps2,
ENSMUSG00000084897, Map1lc3a, Ncoa6, Gss, ENSMUSG00000085010, Trpc4ap, Eif6, Gm16098, Ergic3, 6430550D23Rik, Cpne1, Rbm12, Gm28036, Dlgap4, Gm14169, 4930405A21Rik, Myl9, Tgif2, 5730471H19Rik, Src, Mir7685, Slc32a1, Gm14204, Gm14205, ENSMUSG00000104628,
Zhx3, Tox2, Oser1, ENSMUSG00000099632, R3hdml, Ttpal, Serinc3, 0610039K10Rik, Tomm34, Ctsa, Neurl2, Gm25569, Gm28163, Zmynd8, ENSMUSG00000085274, Prex1, Ddx27, Gm14291, B4galt5, Slc9a8, Rnf114, ENSMUSG00000085914, Gm20431, Peds1, Adnp,
Mocs3, Dpm1, ENSMUSG00000093752, Kcng1, Atp9a, Dok5, Gm14641, Cbln4, Aurka, Cstf1, Rbm38, Gm20490, Pmepa1, Pmepa1os, Rab22a, Ppp4r1l-ps, Vapb, Npepl1, ENSMUSG00000078868, Ppp1r3d, Fam217b, Taf4, 4921531C22Rik, Hrh3, Adrm1,
Mir7005, Lama5, Rps21, Mir3091, Gata5, Mrgbp, Gid8, Dido1, Mir124a-3, ENSMUSG00000098051, Ythdf1, Arfgap1, Ppdpf, Helz2, Gmeb2, Zgpat, Arfrp1, Zbtb46, Uckl1, Prpf6, Gm29797, Tcea2, Il7, Gm16685, Tpd52
